Organism: Homo sapiens
Source: Probes & Drugs

Targets (114):
- MAP3K8 (mitogen-activated protein kinase kinase kinase 8): cellular pActivity 5.62
- EPHX2 (epoxide hydrolase 2): biochemical pActivity 4.68
- LYN (LYN proto-oncogene, Src family tyrosine kinase): biochemical pActivity 5.54
- ENTPD1 (ectonucleoside triphosphate diphosphohydrolase 1): biochemical pActivity 6.3
- CCNA1 (cyclin A1): cellular pActivity 5.47
- KDM4E (lysine demethylase 4E): biochemical pActivity 5.6
- PRKCB (protein kinase C beta): inhibitor
- MIF (macrophage migration inhibitory factor): biochemical pActivity 5.52
- KMT2A (lysine methyltransferase 2A): biochemical pActivity 4.35
- ATM (ATM serine/threonine kinase): biochemical pActivity 4.7
- TPT1 (tumor protein, translationally-controlled 1): biochemical pActivity 6.27
- CA12 (carbonic anhydrase 12): inhibitor; biochemical pActivity 5.04
- GPR35 (G protein-coupled receptor 35): cellular pActivity 6.96
- TEK (TEK receptor tyrosine kinase): cellular pActivity 6.58
- ALOX15 (arachidonate 15-lipoxygenase): biochemical pActivity 5.3
- BLM (BLM RecQ like helicase): biochemical pActivity 5.7
- CCNA2 (cyclin A2): cellular pActivity 5.47
- PDGFRB (platelet derived growth factor receptor beta): cellular pActivity 5.89
- CYP2C19 (cytochrome P450 family 2 subfamily C member 19): biochemical pActivity 4.5
- INSR (insulin receptor): cellular pActivity 6.47
- CA3 (carbonic anhydrase 3): inhibitor; biochemical pActivity 4.98
- TXNRD1 (thioredoxin reductase 1): biochemical pActivity 4.11
- IGF1R (insulin like growth factor 1 receptor): cellular pActivity 6.6
- CA9 (carbonic anhydrase 9): inhibitor; biochemical pActivity 4.56
- THRB (thyroid hormone receptor beta): biochemical pActivity 4.5
- TXNRD2 (thioredoxin reductase 2): biochemical pActivity 4.11
- PLK4 (polo like kinase 4): cellular pActivity 5.53
- SYK (spleen associated tyrosine kinase): inhibitor; biochemical pActivity 5.37
- LMNA (lamin A/C): biochemical pActivity 5.4
- ACHE (acetylcholinesterase (Yt blood group)): biochemical pActivity 4.0
- GAA (alpha glucosidase): biochemical pActivity 5.35
- GSK3B (glycogen synthase kinase 3 beta): inhibitor; biochemical pActivity 5.12
- SMAD3 (SMAD family member 3): biochemical pActivity 6.85
- CA2 (carbonic anhydrase 2): inhibitor; biochemical pActivity 5.66
- PRKACG (protein kinase cAMP-activated catalytic subunit gamma): biochemical pActivity 5.84
- MET (MET proto-oncogene, receptor tyrosine kinase): cellular pActivity 6.24
- AKR1B1 (aldo-keto reductase family 1 member B): biochemical pActivity 6.7
- PLK1 (polo like kinase 1): cellular pActivity 5.48
- NUAK1 (NUAK family kinase 1): cellular pActivity 6.29
- CA14 (carbonic anhydrase 14): inhibitor; biochemical pActivity 5.05
- PTK2 (protein tyrosine kinase 2): cellular pActivity 5.51
- CSNK2A2 (casein kinase 2 alpha 2): biochemical pActivity 7.4
- TXNRD3 (thioredoxin reductase 3): biochemical pActivity 4.11
- BACE1 (beta-secretase 1): biochemical pActivity 5.41
- USP2 (ubiquitin specific peptidase 2): biochemical pActivity 5.95
- PRKACB (protein kinase cAMP-activated catalytic subunit beta): biochemical pActivity 5.84
- FBXO3 (F-box protein 3): biochemical pActivity 5.12
- CDK4 (cyclin dependent kinase 4): cellular pActivity 5.96
- DUSP6 (dual specificity phosphatase 6): biochemical pActivity 4.4
- CA6 (carbonic anhydrase 6): inhibitor; biochemical pActivity 5.15
- EPHB4 (EPH receptor B4): cellular pActivity 5.74
- CA4 (carbonic anhydrase 4): inhibitor; biochemical pActivity 5.04
- RORC (RAR related orphan receptor C): biochemical pActivity 4.45
- PTPN1 (protein tyrosine phosphatase non-receptor type 1): biochemical pActivity 5.33
- MAPT (microtubule associated protein tau): biochemical pActivity 4.68
- GALNT2 (polypeptide N-acetylgalactosaminyltransferase 2): cellular pActivity 6.29
- TSNAX (translin associated factor X): cellular pActivity 5.46
- GST: biochemical pActivity 4.13
- RECQL (RecQ like helicase): biochemical pActivity 6.45
- SQLE (squalene epoxidase): inhibitor; biochemical pActivity 5.7
- CSNK2A1 (casein kinase 2 alpha 1): inhibitor; biochemical pActivity 7.55
- NT5E (5'-nucleotidase ecto): biochemical pActivity 5.73
- IMPA1 (inositol monophosphatase 1): biochemical pActivity 4.8
- HSPA8 (heat shock protein family A (Hsp70) member 8): biochemical pActivity 4.0
- GSTP1 (glutathione S-transferase pi 1): biochemical pActivity 4.11
- FLT4 (fms related receptor tyrosine kinase 4): cellular pActivity 5.81
- CA5A (carbonic anhydrase 5A): inhibitor; biochemical pActivity 5.12
- AOX1 (aldehyde oxidase 1): biochemical pActivity 5.09
- MAOA (monoamine oxidase A): biochemical pActivity 5.8
- CDK2 (cyclin dependent kinase 2): cellular pActivity 5.47
- MEN1 (menin 1): biochemical pActivity 4.35
- CA1 (carbonic anhydrase 1): inhibitor; biochemical pActivity 4.9
- POLH (DNA polymerase eta): biochemical pActivity 7.21
- PRKACA (protein kinase cAMP-activated catalytic subunit alpha): biochemical pActivity 5.84
- TDP1 (tyrosyl-DNA phosphodiesterase 1): biochemical pActivity 7.15
- APEX1 (apurinic/apyrimidinic endodeoxyribonuclease 1): biochemical pActivity 7.85
- HBB (hemoglobin subunit beta): biochemical pActivity 5.0
- CCND1 (cyclin D1): cellular pActivity 5.96
- ALDOA (aldolase, fructose-bisphosphate A): biochemical pActivity 4.2
- PKLR (pyruvate kinase L/R): biochemical pActivity 7.5
- PRKCA (protein kinase C alpha): inhibitor
- POLI (DNA polymerase iota): biochemical pActivity 7.21
- FFP: biochemical pActivity 4.1
- APP (amyloid beta precursor protein): biochemical pActivity 4.0
- HSPA1A (heat shock protein family A (Hsp70) member 1A): inhibitor; biochemical pActivity 6.12
- AURKB (aurora kinase B): cellular pActivity 5.6
- SLC22A6 (solute carrier family 22 member 6): cellular pActivity 6.57
- MAPK1 (mitogen-activated protein kinase 1): biochemical pActivity 4.7
- HSD17B10 (hydroxysteroid 17-beta dehydrogenase 10): biochemical pActivity 5.8
- POLB (DNA polymerase beta): biochemical pActivity 6.8
- ELAVL3 (ELAV like RNA binding protein 3): biochemical pActivity 6.22
- AURKA (aurora kinase A): cellular pActivity 5.61
- ATG4B (autophagy related 4B cysteine peptidase): biochemical pActivity 5.39
- SPHK1 (sphingosine kinase 1): biochemical pActivity 6.13
- AKT1 (AKT serine/threonine kinase 1): cellular pActivity 5.48
- CSNK2B (casein kinase 2 beta): biochemical pActivity 7.4
- HSPA1B (heat shock protein family A (Hsp70) member 1B): inhibitor
- ERBB2 (erb-b2 receptor tyrosine kinase 2): cellular pActivity 5.45
- CA5B (carbonic anhydrase 5B): inhibitor; biochemical pActivity 4.9
- EGFR (epidermal growth factor receptor): cellular pActivity 6.16
- GSR (glutathione-disulfide reductase): biochemical pActivity 4.64
- AMPC: biochemical pActivity 4.25
- LEF: biochemical pActivity 6.0
- CARM1 (coactivator associated arginine methyltransferase 1): biochemical pActivity 4.6
- IKBKB (inhibitor of nuclear factor kappa B kinase subunit beta): biochemical pActivity 5.7
- FGR (FGR proto-oncogene, Src family tyrosine kinase): biochemical pActivity 5.03
- CYP2C9 (cytochrome P450 family 2 subfamily C member 9): biochemical pActivity 4.4
- SRC (SRC proto-oncogene, non-receptor tyrosine kinase): biochemical pActivity 6.52; cellular pActivity 6.1
- KDR (kinase insert domain receptor): cellular pActivity 6.1
- BRAF (B-Raf proto-oncogene, serine/threonine kinase): cellular pActivity 5.75
- HPGD (15-hydroxyprostaglandin dehydrogenase): biochemical pActivity 6.48
- TP53 (tumor protein p53): biochemical pActivity 4.7
- CA7 (carbonic anhydrase 7): inhibitor; biochemical pActivity 5.13
- CA13 (carbonic anhydrase 13): biochemical pActivity 5.37

Compound: ELLAGIC ACID
